Disease: carnitine palmitoyltransferase II deficiency
Species: Xenopus laevis
Database: Alliance of Genome Resources disease annotations
Description: A lipid metabolism disorder characterized by an enzymatic defect that prevents long-chain fatty acids from being transported into the mitochondria.
Identifier: DOID:0060235
Synonyms: carnitine palmitoyl transferase 2 deficiency; carnitine palmitoyltransferase 2 deficiency; carnitine palmitoyltransferase deficiency type 2; CPT2 deficiency; CPT-II; CPT II deficiency
Parent terms: is a lipid metabolism disorder
Evidence codes: IEA electronic annotation

Associated genes (2):
- cpt2.L (carnitine palmitoyltransferase 2 L homeolog): implicated via orthology, IEA based on CPT2 (Hsa)
- cpt2.S (carnitine palmitoyltransferase 2 S homeolog): implicated via orthology, IEA based on CPT2 (Hsa)
